EBF1 (EBF transcription factor 1)
Homo sapiens, ChEA3 tissue library, pancreas

Content: genes co-expressed with the factor in samples of this tissue

Co-expressed genes (300):
CCR6, CMKLR1, PAX5, SWT1, SLC4A1, ZNF652, LILRA5, EMCN, ERCC4, RPL7AP64, ZNF257, CSF2RA, TNIP3, RAB19, MTMR10, CNR2, YWHAZP3, MYO3B, IRF4, PHACTR1, ERVFRD-1, TTC39C, SIGLEC14, PAX1, ZBTB20,
SCRG1, CEP112, ABCC13, IGF1, CHI3L2, TNRC6C, ZEB2, ARID5B, CDKL1, CCNDBP1, IL5RA, GSTA9P, PEAK3, TLR1, SHE, TEX56P, SCYL3, GCOM1, C9orf78, DAAM1, CD3G, FAM110D, RHD, PAN3, RP11-349N19.2,
BROX, ZNF106, UTS2, FBXL13, ADGRF5, RP6-191P20.3, PPARA, TBR1, INTS6, TCEANC, ZNF577, SLC13A1, SULT1A1, RNASEH2B, RP11-350G24.2, FBXL17, EYA1, RP3-433G13.1, PURA, RP11-451G4.2, PPIAL4G, MS4A2, KIAA0825, BTN3A2, SDAD1P1,
CRB1, IGHV3-25, NMD3P1, AC006160.8, MIR9-1HG, IGHVIII-25-1, RANBP9, GDPGP1, FAM76A, SRGAP2B, RP11-272G22.1, DOK2, AC008686.1, MS4A10, IGHV3-37, OR5BM1P, ZNF723, CCSER2, AICDA, CDC42SE1, RP3-491M17.1, AC091493.1, RPGRIP1, ALG14, ZNF300P1,
RP11-628J14.1, PCNX2, CCR4, RP11-93O17.2, PGBD4, CNDP1, RP11-694O4.1, SPMIP2, LGI1, SLC35G3, HTATSF1P1, RP11-485B17.12, RP11-531F16.3, BCDIN3D, CCDC148, RAB12, PDGFA, RP11-703I16.3, MYADML, OPRK1, LYPD4, UBTFL9, PPIL6, ABC7-42418200C9.1, FGF8,
RP11-43P5.1, GRM3, EMX2, GPR85, KLLN, RP4-673D20.6, UBTFL11, RP11-566F5.2, CYP2C61P, MTHFD2P1, GCM1, CTD-2062F14.2, HMGN1P14, ARIH1, RP11-265D19.8, ZNF284, MYOG, RP11-113I24.1, RP5-928E24.4, SDAD1P2, CT55, CYCSP35, DEFB108A, EFR3B, SLC60A2P1,
SLC25A48, AC004386.4, IGHVII-60-1, IBA57, IGKV2-23, ZNF66, RPL7AP69, PRDM1, VN1R8P, MTATP8P2, ZNF736P11Y, RPS3AP46, GNAQP1, RP11-480O10.2, RP11-160K17.1, RP11-159K7.1, LMO3, DNAJB5P1, RP11-638L3.4, AC010733.5, GBP1P1, RP3-455H14.1, SEC63P2, OR4A48P, RPL23AP48,
KRTAP5-4, IGHVIII-5-2, CTD-2197M16.1, PPP1R12BP1, RP11-266E8.2, PRAMEF17, LARP1BP1, RP5-964H19.2, RP11-375D13.1, CDY7P, CHEK2P3, IGKV2-10, RP11-329N22.2, SCUBE1, OR8B5P, UBE2HP1, OR7E21P, NIFKP4, DASS-397D15.5, PPM1N, IGHV3-50, CTD-2299E8.1, AC009161.1, AC073055.2, BRD7P1,
ENO4, RP11-420K14.1, RPS2P45, RP11-534I8.1, RPS5P7, IGHV8-51-1, RP11-66N5.2, RPL22P18, RP11-1217F2.22, AK6P2, CELF5, RP6-159A1.2, OR7E55P, PSMC1P3, RP11-379J13.1, CTAGE12P, RP11-701P16.3, RP11-358L22.2, RP11-104C4.6, RP11-139F9.1, RP11-307L3.2, SERAC1, FARSBP1, AC090453.1, TRAJ11,
ZNF72BP, HS3ST3B1, CTD-3233P19.8, IGKV2OR2-7, IGKV2OR2-7D, IGLV3-31, AC025263.3, RP13-383K5.4, RP11-170L9.1, RP11-382J24.2, CCT8P1, IGKV3D-34, CD47, BCORP1, OR7E148P, DDX6P2, IGKV1-22, OR2H2, RP11-630H24.3, IGHVIII-11-1, MTND1P14, LARP1BP3, OR7E35P, GS1-466O4.5, AC015688.3,
DASS-23B5.1, RP11-472B18.1, OTUD4P1, OR4M2, NDUFB4P2, UBE2NL, RP11-354K4.1, KB-1980E6.2, PPP1R2B, ERHP1, UBDP1, SLC25A1P2, VEZF1P1, IGLVI-38, DCP1A, RP11-548N1.1, LDB2, AC108059.1, MTND4P13, RP11-75A5.1, ZNF92P2, RP11-575M4.1, RP11-473P24.2, FXYD6P3, RP1-31B8.1,
RHOXF2B, RP11-593P24.4, MTND5P21, SYCP3, CMB9-14B22.1, TRIM60P15, IGLV3-30, ERBB4, EEF1A1P31, RP11-435I10.6, AC005626.3, SDHCP4, CMAHP, TSPY5P, RP4-633H17.2, OR4R3P, RP11-883G10.1, RPL23AP19, ADAMTS5, PCDHA1, NFATC3, GXYLT1P1, MSX1, RP11-432M8.4, LL22NC03-48A11.14
